Organism: Homo sapiens
Source: Harmonizome dataset GO Molecular Function Annotations 2023
Set type: molecular function
Association: gene-molecular function associations from curated gene annotations
Measurement: association by literature curation

Genes (68):
RRAS2, ARL3, NRAS, RAB27B, RRAGC, GEM, GNAI1, RAB11B, DIRAS2, RERG, RASL12, RAB31, RAB29, RAP1B, RAB42, RAP1A, RIT1, RRAS, RHEBP1, RAB22A, RALB, RAB5A, TRIM23, DYNC1LI1, GNAT1,
RAB27A, SRP54, RAB5B, RAB7A, DIRAS3, RAB5C, RAN, GNAI3, RAP2B, RRAGD, RAP2C, RAB3B, RAB8A, GBP1, HRAS, RAB12, RAP1BL, RIT2, MRAS, RAB28, RAB9A, RAB21, ERAS, NME2, RAB35,
RAB4A, RAB10, RAB8B, ARF6, DIRAS1, RAB14, RAP2A, KRAS, ARL8B, RAB9B, RASEF, RHEBL1, SEPTIN12, RAB18, RAB2A, RAB17, MIEF1, RALA

Gene list: GDP binding
Interacting selectively and non-covalently with GDP, guanosine 5'-diphosphate. (Gene Ontology, GO_0019003)
Link: http://amigo.geneontology.org/amigo/term/GO:0019003
